Organism: Schizosaccharomyces pombe
Source: PomBase single-locus phenotype annotations

Genes whose perturbation gives this phenotype (2):
- atg22 (vacuolar amino acid transmembrane transporter Atg22): atg22delta (deletion, Substance quantification) PMID:21307582
- vma1 (V-type ATPase V1 domain-containing subunit A): vma1delta (deletion, Substance quantification) PMID:19734666

Phenotype: normal vacuolar valine level
A cell phenotype observed in the vegetative growth phase of the life cycle in which the amount of L-valine measured in the vacuole is normal (i.e. indistinguishable from wild type).
Identifier: FYPO:0001628
Synonyms: normal level of valine in vacuole; normal vacuolar L-valine level; normal vacuolar valine level during vegetative growth
Parent terms: is a normal level of substance in vacuole; is a normal cellular valine level
